response to stress
Xenopus tropicalis, Gene Ontology annotations

Any process that results in a change in state or activity of a cell or an organism (in terms of movement, secretion, enzyme production, gene expression, etc.) as a result of a disturbance in organismal or cellular homeostasis, usually, but not necessarily, exogenous (e.g. temperature, humidity, ionizing radiation).

Identifier: GO:0006950
Parent terms: is a response to stimulus
Child terms with annotated genes: response to hypoxia (20); response to ischemia (2); defense response (390); response to osmotic stress (10); response to oxidative stress (57); response to sterol depletion (6); response to heat (21); response to cold (6); response to wounding (87); negative regulation of translational initiation in response to stress (2); cellular response to stress (611); multicellular organismal response to stress (2); response to topologically incorrect protein (41); response to starvation (63); response to hyperoxia (1); stress response to metal ion (4)
Aspect: biological process
Further genes annotated only to more specific terms: 1143
Evidence codes: IEA electronic annotation

Genes annotated directly: acts upstream of or within, IEA (26):
alox5, cul3, dnaja3, eif2ak1, f7, hyou1, ifn4, LOC116407923, LOC116407924, LOC116407943, LOC116408033, map1lc3c, map2k7, mlh1, mutyh, nfat5, nudt15, rasa3, tigar, tmeff1, tmeff2, ubxn6, wipi1, wipi2, XB5887600,
yars1
